# regulation of lipoprotein lipase activity

Organism: Homo sapiens
Source: Harmonizome dataset GO Biological Process Annotations 2023
Set type: biological process
Association: gene-biological process associations from curated gene annotations
Measurement: association by literature curation

Any process that modulates the activity of the enzyme lipoprotein lipase. (Gene Ontology, GO_0051004)

Genes (16):
ANGPTL3, ANGPTL4, APOA4, APOA5, APOC1, APOC2, APOC3, APOH, FURIN, GPIHBP1, HDAC9, NR1H2, NR1H3, PCSK5, PCSK6, SORT1

Link: http://amigo.geneontology.org/amigo/term/GO_0051004
